Pathway: Fatty acyl-CoA biosynthesis
Species: Rattus norvegicus
Database: Reactome, Enrichment Map gene sets
Identifier: 10184047
Note: members projected from human orthologs

Genes (32):
Hsd17b3 Acaca Elovl5 Hsd17b8 Cbr4 Slc27a2 Acsl4 Acsl5 Fasn Acsl3 Hsd17b12 Acsbg2 Scd2 Ppt1 Acly Elovl3 Acsbg1 Elovl1 Acsl1 Hacd3 Acsl6 Tecr Tecrl Acsf3 Rpp14
Morc2 Elovl7 Elovl2 Hacd4 Hacd1 Ppt2 Elovl6
